Organism: Homo sapiens
Source: miEAA, NPInter mature

microRNAs (39):
hsa-miR-106a-3p, hsa-miR-106b-3p, hsa-miR-130a-3p, hsa-miR-130b-3p, hsa-miR-145-3p, hsa-miR-18b-5p, hsa-miR-196b-3p, hsa-miR-20b-3p, hsa-miR-301a-3p, hsa-miR-301b-3p, hsa-miR-302a-3p, hsa-miR-302b-3p, hsa-miR-302d-3p, hsa-miR-302e, hsa-miR-30b-3p, hsa-miR-30d-3p, hsa-miR-30e-3p, hsa-miR-3118, hsa-miR-3529-5p, hsa-miR-3666, hsa-miR-372-3p, hsa-miR-373-3p, hsa-miR-379-3p, hsa-miR-425-5p, hsa-miR-4295,
hsa-miR-4458, hsa-miR-454-3p, hsa-miR-4735-5p, hsa-miR-488-3p, hsa-miR-489-3p, hsa-miR-5195-3p, hsa-miR-519d-3p, hsa-miR-520a-5p, hsa-miR-520b-3p, hsa-miR-520c-3p, hsa-miR-520d-5p, hsa-miR-520e-3p, hsa-miR-526b-3p, hsa-miR-93-3p

microRNA set: MIOS
